microRNA set: 19815687
Species: Arabidopsis thaliana
Database: miEAA, miRBase Pubmed precursor

microRNAs (104):
- ath-MIR156a
- ath-MIR156b
- ath-MIR156c
- ath-MIR156d
- ath-MIR156e
- ath-MIR156f
- ath-MIR156g
- ath-MIR156h
- ath-MIR157a
- ath-MIR157b
- ath-MIR157c
- ath-MIR157d
- ath-MIR158a
- ath-MIR158b
- ath-MIR159a
- ath-MIR159b
- ath-MIR160a
- ath-MIR160b
- ath-MIR160c
- ath-MIR161
- ath-MIR163
- ath-MIR164a
- ath-MIR164b
- ath-MIR164c
- ath-MIR165a
- ath-MIR165b
- ath-MIR166a
- ath-MIR166b
- ath-MIR166c
- ath-MIR166d
- ath-MIR166e
- ath-MIR166f
- ath-MIR166g
- ath-MIR167a
- ath-MIR167b
- ath-MIR167c
- ath-MIR167d
- ath-MIR168a
- ath-MIR168b
- ath-MIR169a
- ath-MIR169b
- ath-MIR169c
- ath-MIR169d
- ath-MIR169e
- ath-MIR169f
- ath-MIR169g
- ath-MIR169h
- ath-MIR169i
- ath-MIR169j
- ath-MIR169k
- ath-MIR169l
- ath-MIR169m
- ath-MIR169n
- ath-MIR171a
- ath-MIR172a
- ath-MIR172b
- ath-MIR172c
- ath-MIR172d
- ath-MIR172e
- ath-MIR173
- ath-MIR1888a
- ath-MIR319a
- ath-MIR319b
- ath-MIR390a
- ath-MIR390b
- ath-MIR391
- ath-MIR395a
- ath-MIR395b
- ath-MIR395c
- ath-MIR395d
- ath-MIR395e
- ath-MIR395f
- ath-MIR399a
- ath-MIR399b
- ath-MIR399c
- ath-MIR399d
- ath-MIR399e
- ath-MIR399f
- ath-MIR400
- ath-MIR403
- ath-MIR404
- ath-MIR408
- ath-MIR447a
- ath-MIR447b
- ath-MIR775
- ath-MIR780
- ath-MIR822
- ath-MIR823
- ath-MIR824
- ath-MIR827
- ath-MIR829
- ath-MIR830
- ath-MIR837
- ath-MIR838
- ath-MIR841a
- ath-MIR842
- ath-MIR843
- ath-MIR846
- ath-MIR848
- ath-MIR852
- ath-MIR860
- ath-MIR861
- ath-MIR862
- ath-MIR869
